Bannayan-Riley-Ruvalcaba syndrome
Homo sapiens, GenCC gene-disease validity submissions

Identifier: MONDO:0007924

Genes (1):
- PTEN (phosphatase and tensin homolog): supportive (autosomal dominant, Orphanet) PMID:20301661
